# Cholestatic hepatitis

Organism: Homo sapiens
Source: DisGeNET, all sources
Class: Disease or Syndrome

Score below 0.1, mostly text-mined (7):
SLC25A13, GABPA, HLA-A, IL6, NFE2L2, SARNP, IFNL3

UMLS: C0149904
